GO term: piRNA-mediated gene silencing by mRNA destabilization
Species: Homo sapiens
Database: Gene Ontology annotations
Description: A cytoplasmic post-transcriptional gene silencing pathway in which piRNAs direct the cleavage of target mRNAs. The target mRNA, often transcribed from a transposable element, is destabilized by the activity of a PIWI class endonuclease within the piRNA-induced silencing complex. This may also be accompanied by mRNA deadenylation and decapping.
Identifier: GO:0140991
Parent terms: is a regulatory ncRNA-mediated post-transcriptional gene silencing; is a mRNA destabilization
Aspect: biological process
Evidence codes: IDA direct assay; IEA electronic annotation

Genes annotated directly: involved in, IEA (4):
- CNOT7 (CCR4-NOT transcription complex subunit 7)
- PIWIL2 (piwi like RNA-mediated gene silencing 2)
- GTSF1 (gametocyte specific factor 1)
- PIWIL1 (piwi like RNA-mediated gene silencing 1)

Complexes and other annotated entities (2):
- Homo_sapiens piRNA piR-hsa-30937: involved in, IDA PMID:30362638; IDA PMID:31478570; IDA PMID:31879982
- piR-55490: involved in, IDA PMID:26408181
